GO term: mitotic spindle formation (spindle phase two)
Species: Candida dubliniensis CD36
Database: Gene Ontology annotations
Description: The spindle organization process in which the spindle is maintained at a constant length during mitotic metaphase.
Identifier: GO:0140641
Synonyms: metaphase spindle stability; metaphase spindle stabilization
Parent terms: is a mitotic spindle assembly
Aspect: biological process
Evidence codes: IEA electronic annotation

Genes annotated directly (1):
- KAR3 (Kar3p): acts upstream of or within, IEA
